Organism: Homo sapiens
Source: Harmonizome dataset HMDB Metabolites of Enzymes
Set type: metabolite
Association: protein-metabolite associations by manual literature curation
Measurement: association by literature curation

Genes (34):
APOA1, APOA4, APOA5, APOB, APOC3, APOE, CD36, CEL, CES1, CETP, CPT1A, CPT1B, CPT2, DGAT1, DGAT2, LIPA, LIPC, LIPE, LIPF, LIPG, LPL, MGLL, MOGAT1, MOGAT2, MOGAT3,
MTTP, P4HB, PLB1, PNLIP, PNLIPRP1, PNLIPRP2, PNPLA3, PNPLA4, SLC27A1

Gene set: TG(18:1(11Z)/20:3(5Z,8Z,11Z)/18:3(9Z,12Z,15Z))
Link: http://www.hmdb.ca/metabolites/HMDB49338
